GO term: inositol-1,3,4,5,6-pentakisphosphate 3-phosphatase activity
Species: Canis lupus familiaris
Database: Gene Ontology annotations
Description: Catalysis of the reaction: 1D-myo-inositol 1,3,4,5,6-pentakisphosphate + H2O = 1D-myo-inositol 1,4,5,6-tetrakisphosphate + phosphate.
Identifier: GO:0030351
Parent terms: is a inositol pentakisphosphate phosphatase activity
Aspect: molecular function
Evidence codes: IBA biological aspect of ancestor; IEA electronic annotation; ISS sequence or structural similarity

Genes annotated directly (2):
- MINPP1 (multiple inositol-polyphosphate phosphatase 1): enables, IBA
- PTEN (phosphatase and tensin homolog): enables, ISS; IEA
